# Wnt2b

Organism: Mus musculus
Source: miEAA, miRTarBase mature

microRNAs (4):
mmu-miR-5125, mmu-miR-3966, mmu-miR-370-3p, mmu-miR-3072-3p
